Organism: Homo sapiens
Source: Gene Ontology annotations
Aspect: biological process
Evidence codes: IBA biological aspect of ancestor; IDA direct assay; IMP mutant phenotype; ISS sequence or structural similarity

Genes annotated directly (3):
- ALDH6A1 (aldehyde dehydrogenase 6 family member A1): involved in, IMP (occurs in skin fibroblast) PMID:23835272; IBA
- DPYD (dihydropyrimidine dehydrogenase): involved in, IDA PMID:10410956; IDA PMID:1512248; IBA
- DPYS (dihydropyrimidinase): involved in, ISS

GO term: thymine catabolic process
The chemical reactions and pathways resulting in the breakdown of thymine, 5-methyluracil, one of the two major pyrimidine bases present (as thymidine) in DNA but not found in RNA other than (as ribothymidine) in transfer RNA, where it is a minor base.
Identifier: GO:0006210
Synonyms: thymine breakdown; thymine catabolism; thymine degradation
Parent terms: is a pyrimidine nucleobase catabolic process; is a thymine metabolic process
